Organism: Homo sapiens
Source: Human Phenotype Ontology gene annotations
Further genes annotated only to more specific terms: 595

Genes with this phenotype in their diseases (2):
- LMBR1 (limb development membrane protein 1): Isolated radial hemimelia (ORPHA:93321, very frequent)
- SHH (sonic hedgehog signaling molecule): Isolated radial hemimelia (ORPHA:93321, very frequent)

Phenotype: Deviation of the hand or of fingers of the hand
Displacement of the hand or of fingers of the hand from their normal position.
Identifier: HP:0009484
Synonyms: Displaced hand or fingers of the hand
Parent terms: is a Abnormal hand morphology
Child terms with annotated genes: Ulnar deviation of the hand or of fingers of the hand (70); Deviation of finger (571); Radial deviation of the hand or of fingers of the hand (70)
